# Stat5a (signal transducer and activator of transcription 5A)

Organism: Mus musculus
Source: ChIP-Atlas target genes
Method: ChIP-seq peaks within 5 kb of the transcription start site, averaged over public experiments; at most 1,000 genes are listed

Genes ranked by mean peak score (1000):
Tcstv3, Socs2, Cldn34d, Bcl6, Gbp7, Trp63, Cp, Brox, Aida, Cish, Cndp2, Cenpu, Amn1, Phc3, Mvd, Cldn8, Tmem125, Cimip3, AI661453, Sra1, Gm3867, Eif4ebp3, Gsdmc, Irf9, D630039A03Rik,
Cyp4a10, Sh3bp2, Mzt2, Socs3, Atp2c1, Poli, Tspan14, Odad4, Irf2, Ppm1k, Zfp652, Dhodh, Odc1, Pak4, Lfng, Zbp1, Adk, Csn3, Klc3, Crem, Pygl, Sdr42e1, Grhl1, Grhl2, Kbtbd3,
Aasdhppt, Ap3m1, Ndst1, Tfpt, Prpf31, Wfdc13, Ube2h, Ergic2, Steap4, Zfp953, Psmd3, Csn1s2a, Tec, Iigp1, Kpna1, Mims2, Dusp16, Zbtb7c, Tmem248, Lifr, Trim55, Dstn, Slc5a1, Csn2, Apol10b,
Itsn1, Cryzl1, Ptafr, Afg1l, Klhl5, Eif5a, Cd177, Zfp595, Mphosph6, Tnfrsf11a, Or52b2, Hsd17b12, Snx10, Il18bp, Coq8a, Tnc, Hdac1, Sec16b, Trf, Calm5, Chsy1, Trim15, Trim10, Rab3gap2, Pcx,
Thrsp, Or52b4, Csn1s1, Rab7, Deptor, Retreg1, Lao1, B4galt1, Retsat, Elmod3, Tmem268, Iigp1c, Serinc3, Il18rap, Slc39a8, Xdh, 4930555G01Rik, Ccser2, Tmprss13, Ndufc2, Ipo8, Mgst1, Or56b34, Igfals, Wfdc15a,
Pilrb1, Srebf1, Adck1, Lpp, Ikzf4, Zfp1, Fndc7, Spp1, Fabp3, Pdhb, Wdr77, Atp5pb, Osbpl1a, Sh3bp5, 1700012B07Rik, Cnot6, Pank3, Tgm1, Sh3bp4, Radil, Rab11b, Cst7, Nup153, Arln, Tars1,
Sstr4, Mrpl30, Mitd1, Rrn3, Tacc2, Lamb1, Dpp9, Abcg2, Got1, Ddr1, Gulp1, Togaram1, Klhl28, Gm5458, Mfsd2a, Asmt, Cd82, Mdfic, Gbp3, Igf1, Cst5, Cxcl17, H2-Q1, Sbno2, Pacsin2,
Ifit2, Btbd3, Snta1, Oxnad1, Dph3, Nfyc, Erbin, Gipc2, Urah, Zfp58, Aox3, Cyp4f17, Ndufv1, Hlf, Retnlb, Cyp4a32, Slco2b1, Tmco6, Capn5, Gm3488, Gm3317, Zfp119b, Sh2d4b, Cmpk2, Ell,
Lalba, Bcl2l15, Aldh18a1, Fam8a1, Nsmce1, Picalm, Gnb4, Gm11437, Slc2a9, Zc3h7a, Dock8, Cfap100, Fdx1, Kazn, Ifi35, Polg, Gtf2a2, Lsm4, Mocs1, Slc41a1, Shisal2b, Slc13a1, Slc51b, Parp2, Ifrd1,
Syn2, Sav1, Rnf43, Psma6, Arid5a, Slc25a45, Rgs8, Irgm2, Hivep3, Crppa, Tgfbr2, Champ1, Inpp5b, Il31ra, Mtmr2, Rab15, Gm3383, D830030K20Rik, Prickle1, Snx4, Ltf, Smad7, Frk, Adam8, Adcy2,
Clstn1, Sec23b, B3galnt1, Gm10408, Fut4, Clpx, Plscr1, Dus4l, Cog5, Dcaf4, Arhgef40, Clcc1, Rhob, Zfp810, Rnf149, 4921524J17Rik, Nrep, Tial1, Pla2g15, Notch3, Bzw2, Ankmy2, Src, Ubc, Csn1s2b,
Arid3b, Gprc5c, Steap3, 4930579F01Rik, Glycam1, P2rx6, Lrrc74b, Nucb2, Hephl1, G0s2, Stx19, Imp3, Nktr, Cyp4a31, Drd4, Ggt1, Ube2s, Sema3f, Trim16, Comtd1, Srm, Gpr146, Veph1, Sstr3, Plpbp,
Oacyl, Borcs5, Cfap69, Csf2rb, Septin4, Cd2ap, Mpl, Gm5795, Tnk2, Proz, Rbm47, Slc44a2, Catsperg1, Pdcd4, Tlr5, Dpf3, Zfp341, Ubxn2a, Trmt5, Slc38a6, Btn1a1, Adgrf1, Pmp22, Sox10, Stambpl1,
Mansc1, Atxn7l1, Herc4, Prok1, Phf2, Hnrnpf, Gm3012, Gm10413, Anp32a, Myadm, Vim, Ap2s1, Ddx1, Litaf, Ap1m1, Oasl1, Cdk5rap1, Zfp282, Zyx, Eloa, Wac, Dusp26, Ikzf5, Acadsb, Armc7,
Gba1, Pan2, Cyp2w1, Acacb, Pigr, Large2, Nudt7, Mta3, Proser1, Nhlrc3, Nsun6, Pals1, Atp13a4, Znhit3, Rab18, Cpsf4l, Stat5a, Pdk4, Ndufb6, Akap11, Nudt3, Fhip1b, Vdr, Atp23, Fads1,
Tmprss4, Ube2f, Slc50a1, Dpm3, Slc25a16, Lrrc75b, Aknad1, Rnasel, Gpt2, Ext2, Mrpl1, Zc3h12c, Usp53, Polb, Crybg3, Ccdc74a, Vars1, D17H6S56E-5, Tgfb3, Map7, Plxnb2, Synpo, Lix1, Cd14, Cel,
Zfp458, Nfkbia, Shtn1, Sgk2, Acat2, Rtcb, Akap10, Adipor2, Tmem144, Qsox1, Apof, Ttyh3, Igfbp7, Hes2, Dvl3, Stat2, Csf1r, Pmepa1, Nherf2, Katnb1, Lrch3, Gadd45g, Olah, Sftpd, Tspan3,
Cpne2, Rsph9, Opn5, Mtus1, Lpin1, Aatf, Rbl2, Ppargc1b, Slc9a4, Morf4l1, Tlr2, Fchsd2, Rdh1, Pdgfd, Kdm3b, Csnk1a1, Ap2m1, Wap, Nupr1, Zbtb10, Nos1ap, Oxct1, Sowahb, Chek1, Ackr5,
St6galnac3, Dusp7, Gnpnat1, Cdcp1, Mfsd12, Pak1ip1, Foxs1, Ccnd3, Nlrx1, Arhgef3, Osbpl9, Nup160, Rpl19, Cacnb1, Dhrs3, Tmed2, Pheta2, Irf2bp2, Msh2, Vps8, Usp38, Svs6, Fam3c, Gabbr1, Syngap1,
Cuta, Arglu1, Tlr3, Or5p76, Spata13, Zfp398, Chka, Fat2, Xndc1, Rnf121, Traf6, Rbbp8nl, Psap, Prr5l, R3hcc1l, Tmem240, Sdcbp2, Cmc1, Tmem59l, Fam234b, Slc26a8, Mapk14, Sgsm3, Atxn2l, Arhgap28,
Il15, Sipa1l2, Rnf212b, Tbc1d10a, Srd5a3, Actn4, Or5ak24, Itgb1bp2, Slc27a4, Cdc42ep4, Mrps7, Gga3, Jund, Naga, Hdhd5, Iba57, Tns3, Dnajc6, Gcnt2, Pfkfb2, Ptpn2, Rcan3, Puf60, Capns2, Apobec3,
Pdhx, Apip, Cuedc2, Tinagl1, Fam193b, Slc48a1, Amigo3, Morn3, Pxmp4, Prkce, Gpm6b, Plcd3, Commd9, Tjp2, Rabgap1l, Dennd6a, Atp6v1g2, Galnt7, Gmppb, Nfkbil1, Atp2b2, Marcks, Zfp786, Trim27, Prtn3,
Rnf169, Sapcd2, Mtrr, Fastkd3, F2r, Ddx39b, Rit1, Entrep1, Plppr3, H2aj, Traf4, Setd7, Txnrd1, Nsun4, Slc5a9, Cmtm6, Tor3a, Mia2, Muc1, Armcx4, Ddi2, Dcps, Ccdc32, Itprid1, Aldoc,
AA986860, Rlim, Gjb1, Gm2a, Pigs, Lmna, Map4, 3110040N11Rik, Tle4, Rsrc2, Kntc1, Rbm25, Ktn1, Etv6, Oplah, Ddx52, Polr2c, A630023A22Rik, Hmgcll1, Fas, Prss16, Ccl6, Rbfox2, L3hypdh, Jkamp,
Dnaaf10, Pno1, Cpt2, Relch, Pign, Slc25a42, Tpd52, Abhd11, Slc29a4, Kcnk6, Ppp1ccb, Elovl1, Clu, Dusp21, Sema3b, Kdsr, Igtp, Klf9, Rpgrip1l, Fto, Cyp2c29, Zc3hc1, Slc20a1, Calr4, Cstf3,
Lipe, Cer1, Spred1, Fah, St3gal3, Derl3, Vps37b, Txndc16, Gpr137c, Wfdc3, Krt6a, Eepd1, Zc3h12a, Ceacam20, Naaladl2, Rassf6, Lpl, Wfdc12, Cyrib, Lrrc18, Ifi47, Upp2, Shroom3, Zfp1006, Pip,
Ifnar2, Tbc1d4, H4c8, Naca, St7, Myh9, Lipa, Arl5b, Ubxn7, Mtmr4, Col9a1, Lman1l, Appl2, Clk1, Nsd3, Letm2, Mpg, Ralgds, Zfp219, Gm5797, Dcaf1, Zfp532, Acvr1, Dsn1, Ncald,
Kifc3, Magi3, Tpcn2, Sytl1, Ackr3, Coprs, Tgds, Gpr180, Eaf2, Zfp961, Naaa, Fam20a, Eln, Plgrkt, Ltb4r1, Znrf3, Ppme1, C2cd3, Ormdl3, Tcaf2, Aco1, Trib3, Casp12, Vwf, Gan,
Slc39a1, Hsd17b7, Bod1, Trpm3, Noc4l, Ddx51, Npnt, Galnt1, Tmem184a, Zfp180, Junb, Sema4d, Zfp456, Slc25a10, Zfp65, Taf8, Orc4, Mpp4, Mbd5, Tmem63a, Dennd2d, Lacc1, Ccdc122, Dram2, Cept1,
Prss8, Mapk8ip3, Fads2, Crebrf, Snap29, Pi4ka, Lck, Rasgrp1, Hddc2, Pdlim4, Rbm27, Otop1, Poc5, Hif1a, Apod, Znrf1, Capzb, Slc38a10, Zfp933, Kctd1, Czib, Unc93a, Fxyd4, Hnrnpc, Dap,
Gne, Frrs1, Fbxl20, Sspn, Banf2, Syk, Slc16a14, Eef2k, Sh3d19, Tmem165, Shq1, Resp18, Cma2, Syne3, Nmi, Dll1, Taf4b, Fam120b, Vps41, Mettl25, Ccdc59, Sectm1a, Cd274, Qrfp, Khsrp,
Gramd1a, Pigm, Gfod2, Fam110a, Bdh1, Gstk1, Dnaaf3, Dmxl1, Ehd4, Cd9, Prdm14, Nek7, Snai3, Rpl35a, Iqcg, Vps45, Tead1, Epcam, Zfp94, Galnt3, Tjp1, Tubg1, Retreg3, Fpgs, Wipf1,
Cacfd1, Lmln, Eya2, Serpina11, Vamp4, Meig1, Cldn14, Coro2a, Kat2b, Camta1, Fth1, Btg1, Ubqln4, Lamtor2, Rab25, Mars2, Cnp, Zfp809, G6pc2, Actn2, Atg5, Timm8b, Sdhd, Inpp5k, Gas7,
Gjd3, Socs1, Arid2, Pdik1l, Cmtm8, Wipf3, Gip, Sectm1b, Tob1, Serpinb6a, Ripk1, B3galt5, Hdhd2, Pfkl, Mrtfb, Rnf130, Cd81, Cidea, Gpr107, Tnrc6b, Hnrnph1, Rwdd1, Psg27, Tnp2, Wdr93,
Pex11a, Pparg, Dyrk3, Scly, Fyb2, Slc30a4, Hemk1, Or4d10, Chid1, Sae1, Rraga, Pycard, Rps28, Ndufa7, Fam167b, A630001G21Rik, Pdha1, Ptprf, Ubp1, Lyg1, Ly96, Cited4, Rffl, Zfp598, Scaf1,
Rras, Ppfibp2, Coro6, Ppp4r1, Isg20, Tmem253, Rasgef1b, Ddx19b, Mavs, Esyt3, Ca4, Alppl2, Acot6, Rpain, Adgrl2, Smarcb1, Fhip1a, Tuba1c, H4f16, Pir, Marcksl1, Ankrd22, Rph3al, Pgam1, Ntn1,
Tspan4, Arhgap32, Galnt9, Sval2, H2-T23, Exd1, Chp1, Vamp2, Cd19, Zbtb47, Tpt1, H1f6, Sod1, Ncaph, Polr2l, Sumo3, Emp1, Tbk1, Noxa1, Cradd, Mettl13, Il6ra, Ntmt1, Cyth1, Ttc39a,
Prm3, Casp8, E4f1, Clint1, Ndrg1, Gbp5, Isoc1, Dclre1c, Slc15a2, Dppa1, Tbc1d8, Cep295nl, Zfp455, Trim7, Zfp110, Pccb, Il2ra, Tusc2, Cplx2, Arf6, Sun2, Prkaa2, Shmt1, Zfp429, Runx1,
Gsk3a, Sting1, Tank, Rab5a, Rpl28, Hhipl2, Pak6, Tubg2, Slc22a12, Ece1, Ttc23, Lrrc28, Muc4, Pabpc4, Ptger4, Map1lc3b, Camkk1, Pik3r1, Slco4c1, Gcsh, Aars1, Rab10, Epg5, Ap1g1, Serpina3i,
Inava, Cidec, Gm8439, Sec23ip, Mcmbp, Unc93a2, Rasgrp3, Baiap2, Vwa5a, Tmc5, Armc1, Spindoc, Gm5800, Zfp36, Atp5po, Itm2b, Rap1gds1, Lrguk, Pagr1a, Mvp, Lrp8, Pafah2, Kif21b, Nfasc, Wdr62
